negative regulation of amyloid fibril formation
Homo sapiens, Gene Ontology annotations

Any process that stops, prevents or reduces the frequency, rate or extent of amyloid fibril formation.

Identifier: GO:1905907
Synonyms: down regulation of amyloid fibril formation; down-regulation of amyloid fibril formation; downregulation of amyloid fibril formation
Parent terms: is a negative regulation of protein metabolic process; is a negative regulation of supramolecular fiber organization; is a regulation of amyloid fibril formation
Regulates: negatively regulates amyloid fibril formation
Aspect: biological process
Evidence codes: IDA direct assay; IEA electronic annotation; IGI genetic interaction; ISS sequence or structural similarity; TAS traceable author statement

Genes annotated directly (15):
- APOE (apolipoprotein E): involved in, ISS; IEA
- CLU (clusterin): involved in, IDA PMID:22179788; TAS PMID:23106396; TAS PMID:9228033; IEA
- CRYAB (crystallin alpha B): involved in, IDA (has input APP) PMID:23106396
- HSPG2 (heparan sulfate proteoglycan 2): involved in, IGI with APP (occurs in cerebral cortex neuron) PMID:21126803
- IAPP (islet amyloid polypeptide): involved in, TAS PMID:22500019
- LDLR (low density lipoprotein receptor): involved in, ISS (occurs in cerebral cortex; has input APP; negatively regulates microglial cell activation; negatively regulates astrocyte activation; occurs in hippocampal formation); IEA
- MIR31 (microRNA 31): acts upstream of, IGI with APP (occurs in hippocampal formation) PMID:32069773
- MT-RNR2 (mitochondrially encoded 16S RNA): involved in, IDA PMID:27349871; IDA PMID:28282805
- PFDN1 (prefoldin subunit 1): involved in, IDA PMID:23614719
- PFDN2 (prefoldin subunit 2): involved in, IDA PMID:23614719
- PFDN4 (prefoldin subunit 4): involved in, IDA PMID:23614719
- PFDN5 (prefoldin subunit 5): involved in, IDA PMID:23614719
- PFDN6 (prefoldin subunit 6): involved in, IDA PMID:23614719
- TREM2 (triggering receptor expressed on myeloid cells 2): involved in, ISS (occurs in dentate gyrus of hippocampal formation); IEA
- VBP1 (VHL binding protein 1): involved in, IDA PMID:23614719
